Organism: Homo sapiens
Source: Enrichr library Jensen COMPARTMENTS
Set type: proteins located in a subcellular compartment
Resource: http://compartments.jensenlab.org/

Genes (10):
ADAM10 DLG1 ENTPD1 GUK1 KCNK15 KCNK17 KCNK3 KCNK9 SYP TXNDC9

Gene set: Postsynaptic specialization membrane
